Katnal1
Mus musculus, miEAA, NPInter precursor

microRNAs (10):
mmu-mir-148a, mmu-mir-212, mmu-mir-214, mmu-mir-152, mmu-mir-455, mmu-mir-132, mmu-mir-125b-1, mmu-mir-125a, mmu-mir-148b, mmu-mir-122
